dorsal aorta development (GO:0035907)
Danio rerio, FishEnrichr library GO Biological Process GeneRIF Predicted zscore

Set type: genes predicted for the term from their co-expression with genes already linked to it

Genes (83):
fosl2, hey2, robo4, acvrl1, myo1cb, mafba, stab2, crip2, frem1b, jdp2b, eng, aqp1a.1, aqp8a.1, tmem88a, ednraa, popdc2, spry4, mical2a, tgfb1a, mmp14b, socs3a, bmp10, msna, snx5, il4r.1,
notch1b, tll1, ccdc80, klf6a, macf1a, sox7, foxc1a, dll4, dusp6, tnfrsf1a, smad3a, tlr5b, ltbp3, ahr2, klf2b, egfl7, ptges, kank3, msrb3, gata4, tie1, tgfb3, kdr, foxc1b, gadd45ab,
myo18ab, gas6, heg1, rhoua, ehd1b, trpv4, cdh5, tpm4a, pdgfrb, rock2a, hlx1, gna12a, loxl3b, esama, sox18, flt1, igf2b, hspg2, adgra2, actn2b, epas1b, kdrl, mcamb, il6st, creb3l2,
etsrp, tlr5a, ldb2a, igfbp6b, tfpi2, erg, flt4, cav1
